Roscovitine
Homo sapiens, Probes & Drugs

Targets (17):
- AKR1C3 (aldo-keto reductase family 1 member C3): biochemical pActivity 5.76
- CDK1 (cyclin dependent kinase 1): biochemical pActivity 6.04; cellular pActivity 6.19
- CDK2 (cyclin dependent kinase 2): biochemical pActivity 6.7
- CDK5 (cyclin dependent kinase 5): biochemical pActivity 6.75
- CDK7 (cyclin dependent kinase 7): biochemical pActivity 7.1
- CDK9 (cyclin dependent kinase 9): biochemical pActivity 6.9
- CLK2 (CDC like kinase 2): biochemical pActivity 6.3
- CLK4 (CDC like kinase 4): biochemical pActivity 6.3
- CSNK1A1 (casein kinase 1 alpha 1): biochemical pActivity 4.38
- CSNK1D (casein kinase 1 delta): biochemical pActivity 5.9
- CSNK1G1 (casein kinase 1 gamma 1): biochemical pActivity 5.4
- CSNK1G2 (casein kinase 1 gamma 2): biochemical pActivity 5.6
- DYRK1A (dual specificity tyrosine phosphorylation regulated kinase 1A): biochemical pActivity 5.8
- HIPK4 (homeodomain interacting protein kinase 4): biochemical pActivity 5.8
- MAPK1 (mitogen-activated protein kinase 1): biochemical pActivity 4.66
- PK6: biochemical pActivity 4.52
- SRPK1 (SRSF protein kinase 1): biochemical pActivity 5.6
